GO term: positive regulation of mesoderm formation
Species: Homo sapiens
Database: Gene Ontology annotations
Description: Any process that activates or increases the frequency, rate or extent of mesoderm formation.
Identifier: GO:1905904
Synonyms: up regulation of mesoderm formation; up-regulation of mesoderm formation; upregulation of mesoderm formation
Parent terms: is a regulation of mesoderm formation; is a positive regulation of mesoderm development
Regulates: positively regulates mesoderm formation
Aspect: biological process
Evidence codes: IDA direct assay

Genes annotated directly (1):
- MIR1-1 (microRNA 1-1): involved in, IDA (positively regulates mesoderm formation) PMID:23939491
